peptide transport
Mus musculus, miEAA, miRPathDB GO Biological process mature

microRNAs (7):
- mmu-miR-151-3p
- mmu-miR-615-5p
- mmu-miR-135a-5p
- mmu-miR-206-3p
- mmu-miR-135b-5p
- mmu-miR-378b
- mmu-miR-1a-3p
